# nuclear-transcribed mRNA poly(A) tail shortening

Organism: Mus musculus
Source: Gene Ontology annotations
Aspect: biological process
Evidence codes: IBA biological aspect of ancestor; IDA direct assay; IEA electronic annotation; IGI genetic interaction; IMP mutant phenotype; ISO sequence orthology; ISS sequence or structural similarity

Shortening of the poly(A) tail of a nuclear-transcribed mRNA from full length to an oligo(A) length.

Genes annotated directly (9):
- Cnot6 (CCR4-NOT transcription complex, subunit 6): involved in, ISS; IBA; IEA; ISO
- Cnot7 (CCR4-NOT transcription complex, subunit 7): acts upstream of or within, IMP PMID:18625844 | involved in, IDA PMID:18625844; IEA; ISO
- Mlh1 (mutL homolog 1): acts upstream of or within, IMP PMID:11337385
- Pan2 (PAN2 poly(A) specific ribonuclease subunit): acts upstream of or within, ISO | involved in, IDA PMID:16284618; IEA; IBA; ISO
- Pan3 (PAN3 poly(A) specific ribonuclease subunit): involved in, IGI with Pan2 PMID:41714623; IEA; IBA; ISO
- Parn (poly(A)-specific ribonuclease (deadenylation nuclease)): acts upstream of or within, IDA PMID:18337750 | involved in, IMP PMID:22956911; IBA
- Pnldc1 (poly(A)-specific ribonuclease (PARN)-like domain containing 1): involved in, IDA PMID:27515512; IBA; IEA; ISO
- Zfp36 (zinc finger protein 36): acts upstream of or within, IDA PMID:15814898 | involved in, IBA; IEA; ISO
- Zfp36l3 (zinc finger protein 36, C3H type-like 3): acts upstream of or within, IDA PMID:15814898 | involved in, IBA

Genes annotated directly: involved in, IBA (11):
Noct, Cnot9, Zfp36l2, Zfp36l1, Cnot4, Pde12, Cnot6l, Cnot3, Cnot2, Samd4b, Samd4

Identifier: GO:0000289
Parent terms: is a nuclear-transcribed mRNA catabolic process; part of nuclear-transcribed mRNA catabolic process, deadenylation-dependent decay
